# fibronectin fibril organization

Organism: Macaca mulatta
Source: Gene Ontology annotations
Aspect: biological process
Evidence codes: IEA electronic annotation

A process that is carried out at the cellular level which results in the assembly, arrangement of constituent parts, or disassembly of a fibronectin fibril.

Genes annotated directly (2):
- LOXL3 (lysyl oxidase like 3): involved in, IEA
- TNFAIP6 (TNF alpha induced protein 6): involved in, IEA

Identifier: GO:1905590
Parent terms: is a supramolecular fiber organization
